Azoospermia, Nonobstructive
Homo sapiens, Harmonizome dataset DisGeNET Gene-Disease Associations

Link: https://www.disgenet.org/browser/0/1/0/C1847540
Set type: disease
Association: gene-disease associations curated from genetic association studies
Measurement: genetic association by data aggregation from genome-wide association and other genetic association studies

Genes (87):
- CREM (cAMP responsive element modulator)
- AR (androgen receptor)
- MYLIP (myosin regulatory light chain interacting protein)
- TEX15 (testis expressed 15, meiosis and synapsis associated)
- GSTT1 (glutathione S-transferase theta 1)
- CYP19A1 (cytochrome P450 family 19 subfamily A member 1)
- SYCP3 (synaptonemal complex protein 3)
- SOX5 (SRY-box transcription factor 5)
- TDRD7 (tudor domain containing 7)
- AMH (anti-Mullerian hormone)
- SPATA33 (spermatogenesis associated 33)
- GAS6 (growth arrest specific 6)
- TACR3 (tachykinin receptor 3)
- CDY2A (chromodomain Y-linked 2A)
- ESR2 (estrogen receptor 2)
- BTNL2 (butyrophilin like 2)
- ETV5 (ETS variant transcription factor 5)
- RERE (arginine-glutamic acid dipeptide repeats)
- SIRPA (signal regulatory protein alpha)
- SIRPG (signal regulatory protein gamma)
- AKT1 (AKT serine/threonine kinase 1)
- CFTR (CF transmembrane conductance regulator)
- RNPS1 (RNA binding protein with serine rich domain 1)
- PIK3CG (phosphatidylinositol-4,5-bisphosphate 3-kinase catalytic subunit gamma)
- AOC1 (amine oxidase copper containing 1)
- GSTM3 (glutathione S-transferase mu 3)
- SYCP2 (synaptonemal complex protein 2)
- E2F1 (E2F transcription factor 1)
- TGFB1I1 (transforming growth factor beta 1 induced transcript 1)
- PGK2 (phosphoglycerate kinase 2)
- USP26 (ubiquitin specific peptidase 26)
- DDR1 (discoidin domain receptor tyrosine kinase 1)
- DAZ1 (deleted in azoospermia 1)
- DAZL (deleted in azoospermia like)
- SOHLH1 (spermatogenesis and oogenesis specific basic helix-loop-helix 1)
- SRSF4 (serine and arginine rich splicing factor 4)
- PEX10 (peroxisomal biogenesis factor 10)
- SRSF6 (serine and arginine rich splicing factor 6)
- NR0B1 (nuclear receptor subfamily 0 group B member 1)
- SHBG (sex hormone binding globulin)
- SOX10 (SRY-box transcription factor 10)
- ATM (ATM serine/threonine kinase)
- TIMP1 (TIMP metallopeptidase inhibitor 1)
- TDRD9 (tudor domain containing 9)
- ADAMTS1 (ADAM metallopeptidase with thrombospondin type 1 motif 1)
- PRMT6 (protein arginine methyltransferase 6)
- PRM1 (protamine 1)
- SPAG8 (sperm associated antigen 8)
- PIWIL1 (piwi like RNA-mediated gene silencing 1)
- CMTM4 (CKLF like MARVEL transmembrane domain containing 4)
- STX2 (syntaxin 2)
- SYCP1 (synaptonemal complex protein 1)
- CLDN11 (claudin 11)
- ADAMTS5 (ADAM metallopeptidase with thrombospondin type 1 motif 5)
- NXF2 (nuclear RNA export factor 2)
- ABL2 (ABL proto-oncogene 2, non-receptor tyrosine kinase)
- SLC26A8 (solute carrier family 26 member 8)
- PIK3CD (phosphatidylinositol-4,5-bisphosphate 3-kinase catalytic subunit delta)
- PILRA (paired immunoglobin like type 2 receptor alpha)
- RNF14 (ring finger protein 14)
- GSTM1 (glutathione S-transferase mu 1)
- CD68 (CD68 molecule)
- DDX4 (DEAD-box helicase 4)
- DNAH1 (dynein axonemal heavy chain 1)
- PLK4 (polo like kinase 4)
- HSFY1 (heat shock transcription factor Y-linked 1)
- AXL (AXL receptor tyrosine kinase)
- BRD2 (bromodomain containing 2)
- LHB (luteinizing hormone subunit beta)
- HLA-DRA (major histocompatibility complex, class II, DR alpha)
- TSBP1 (testis expressed basic protein 1)
- CDY2B (chromodomain Y-linked 2B)
- ELOVL6 (ELOVL fatty acid elongase 6)
- STAG3 (STAG3 cohesin complex component)
- HSFY2 (heat shock transcription factor Y-linked 2)
- SRSF9 (serine and arginine rich splicing factor 9)
- ZNF676 (zinc finger protein 676)
- MTHFR (methylenetetrahydrofolate reductase)
- PARPBP (PARP1 binding protein)
- PRM2 (protamine 2)
- MTRR (5-methyltetrahydrofolate-homocysteine methyltransferase reductase)
- TAF4B (TATA-box binding protein associated factor 4b)
- GDF6 (growth differentiation factor 6)
- PIK3CA (phosphatidylinositol-4,5-bisphosphate 3-kinase catalytic subunit alpha)
- PIK3CB (phosphatidylinositol-4,5-bisphosphate 3-kinase catalytic subunit beta)
- NPAS2 (neuronal PAS domain protein 2)
- MAST2 (microtubule associated serine/threonine kinase 2)
